mycophenolate mofetil
Homo sapiens, DSigDB

Evidence: text mining of abstracts

Genes named with it (58):
- ABCC2 (ATP binding cassette subfamily C member 2): PMID 20147615, 21572388, 22765258, 21860343, 21860343, 23700788
- ABO (ABO, alpha 1-3-N-acetylgalactosaminyltransferase and alpha 1-3-galactosyltransferase): PMID 24655984, 22310566, 19618100, 24369388, 22841248, 23622662
- ACE (angiotensin I converting enzyme): PMID 23380881, 20147611, 21069569, 24262490, 22569428, 21976740
- ACKR5 (atypical chemokine receptor 5): PMID 23792054, 22609232, 19578979, 19578979, 22200436, 21672105
- ALB (albumin): PMID 20201951, 20201951, 20357699, 20592648, 25014074, 20406220
- AQP4 (aquaporin 4): PMID 23549434, 22218475, 24507536, 24272588, 21679355
- ATP4A (ATPase H+/K+ transporting subunit alpha): PMID 21256049, 20795786, 22811345, 24935300, 23504386, 22464314
- CASP3 (caspase 3): PMID 24734071, 22075530, 20017105, 22569136, 24158161
- CD19 (CD19 molecule): PMID 21175849, 20450974, 24141651, 20098463, 22231479, 21679355
- CD4 (CD4 molecule): PMID 22106917, 22538449, 21976399, 20930086, 21194567, 23146475
- CD8A (CD8 subunit alpha): PMID 22774994, 20930086, 21194567, 22685630, 22349930, 24465734
- CDT1 (chromatin licensing and DNA replication factor 1): PMID 22388796, 22624503, 21878834, 23900887, 23900887, 21383650
- CSF2 (colony stimulating factor 2): PMID 21605027, 23622325, 23765510, 23984169, 22221557, 21180634
- CSF3 (colony stimulating factor 3): PMID 19900571, 20694498, 21512728, 21512728, 21512728, 24370041
- CYP2C8 (cytochrome P450 family 2 subfamily C member 8): PMID 21566507, 22469198, 20155737, 24654912, 24654912, 22624503
- CYREN (cell cycle regulator of NHEJ): PMID 21180633, 21180632, 23859860, 22987908, 20038762, 21559262
- DIANPH: PMID 22099773, 23070391, 21805084, 24782172, 23726588, 20172307
- FOXP3 (forkhead box P3): PMID 23839001, 20643476, 20643476, 20202636, 23639966, 20484893
- GYPE (glycophorin E (MNS blood group)): PMID 24250661, 24250661, 21572388, 22423584, 22765258, 23700788
- HBB (hemoglobin subunit beta): PMID 21200036, 20565376, 23303996, 20720518, 21709602, 23758434
- HLP (hyperkeratosis lenticularis perstans): PMID 22388796, 22388796, 21383650, 21844990, 20596503, 24550106
- ICAM1 (intercellular adhesion molecule 1): PMID 20031930, 21194567, 20508868, 24806448, 24806448, 24134657
- IFNA1 (interferon alpha 1): PMID 21704160, 21707826, 22225859, 24904582, 24342979, 21047146
- IFNA17 (interferon alpha 17): PMID 20177954, 21819489, 24715961, 23771584, 24937404, 21069674
- IFNB1 (interferon beta 1): PMID 21180633, 21707826, 20689427, 23771584, 23777090, 21069674
- IFNG (interferon gamma): PMID 21194567, 22622476, 20302596, 24937404, 19487979
- IGLL1 (immunoglobulin lambda like polypeptide 1): PMID 23423268, 20155737, 21677600, 20386144, 21094806
- IGLL2P (immunoglobulin lambda like polypeptide 2, pseudogene): PMID 23726592, 21242885, 24821146, 23444283, 23636834, 21168664
- IL10 (interleukin 10): PMID 20412855, 24286662, 24709525, 22525637, 21953346, 23498819
- IL2 (interleukin 2): PMID 22022086, 23640617, 23146536, 22290269, 23283292, 21512429
- IL27 (interleukin 27): PMID 21412187, 20829689, 21596236, 21596236, 19487979, 21777147
- IL2RA (interleukin 2 receptor subunit alpha): PMID 20416188, 21661421, 23639966, 24370041, 20484893, 21566311
- IL2RB (interleukin 2 receptor subunit beta): PMID 24969182, 23018881, 22290269, 23925711, 20659283, 20434559
- IL4 (interleukin 4): PMID 24250651, 24992357, 23726630, 21401729, 24489346, 23375291
- IL6 (interleukin 6): PMID 20412855, 23958269, 21034830, 24250651, 23557548, 24992357
- IMPDH1 (inosine monophosphate dehydrogenase 1): PMID 22892445, 25105143, 21745452, 20136638, 20061166, 24681964
- IMPDH2 (inosine monophosphate dehydrogenase 2): PMID 22892445, 24670298, 25105143, 20061166, 24681964
- INS (insulin): PMID 21151184, 20304085, 19672124, 23851932, 22310626, 23432070
- ITGAL (integrin subunit alpha L): PMID 22458586, 24806448, 24806448, 20925435, 24136456
- MPO (myeloperoxidase): PMID 21911156, 22487058, 22595194, 23355216, 25050315, 25050315
- MTOR (mechanistic target of rapamycin kinase): PMID 23442173, 22129761, 21458889, 23254700, 21095449, 21094840
- MTR (5-methyltetrahydrofolate-homocysteine methyltransferase): PMID 21180633, 21180632, 21131007, 24505016, 24496150, 23014771
- MTX1 (metaxin 1): PMID 20416188, 22635243, 20140024, 20302792, 23542225, 24370041
- NUP214 (nucleoporin 214): PMID 21464796, 24025040, 21191361, 21344733, 24321304, 22262128
- OPTN (optineurin): PMID 20031930, 23283292, 22207327, 20302854, 22334272
- POMC (proopiomelanocortin): PMID 22916611, 22859855, 22475105, 23813556, 23449768, 22955021
- PTH (parathyroid hormone): PMID 21486615, 20883540, 20883540, 21486616, 20534247
- RAPGEF5 (Rap guanine nucleotide exchange factor 5): PMID 22282478, 23121178, 22797101, 20970604, 20210680, 22490875
- REG3A (regenerating family member 3 alpha): PMID 21398490, 20175815, 20457265, 21397153, 22069723
- SAA1 (serum amyloid A1): PMID 22635243, 22246086, 23998598, 20380540, 23461215
- SRL (sarcalumenin): PMID 20463641, 20232105, 23415313, 24497939, 21427078, 20386144
- THM (thymoma): PMID 20166870, 20071184, 23117946, 24117026, 23263888
- TNF (tumor necrosis factor): PMID 23177360, 20599469, 20592645, 23749699, 23557548, 20215048
- TRAPPC9 (trafficking protein particle complex subunit 9): PMID 22429395, 22934452, 20642691, 20642691, 22075530, 21761553
- UGT1A10 (UDP glucuronosyltransferase family 1 member A10): PMID 22765258, 23700788, 20565459, 20565459, 24677911, 24681964
- UGT2B7 (UDP glucuronosyltransferase family 2 member B7): PMID 20147615, 22765258, 23700788, 23052409, 22294686, 20973683
- USO1 (USO1 vesicle transport factor): PMID 20661230, 24842525, 22635243, 20818441, 22628189, 21985850
- VCAM1 (vascular cell adhesion molecule 1): PMID 23553192, 21677600, 20457265, 20457265, 24134657, 24134657
